Compound: aminoguanidine
Species: Homo sapiens
Database: DSigDB
Evidence: text mining of abstracts

Genes named with it (27):
- IRF6 (interferon regulatory factor 6): PMID 23046850, 20224425, 22902472, 23483583, 23116357, 23248291
- RHO (rhodopsin): PMID 24943965, 22627042, 22291637, 21220562, 22829938, 21833550
- AQP4 (aquaporin 4): PMID 20423707, 23012936, 23012936, 23106634, 22020118
- HMOX1 (heme oxygenase 1): PMID 20647686, 20647686, 21976268, 23758064, 20338478, 24554538
- SHBG (sex hormone binding globulin): PMID 24170570, 20722416, 21942768, 21942768, 21500983, 22228559
- ALB (albumin): PMID 19793592, 23543654, 21086190, 22287321, 23923607, 22271422
- GPX1 (glutathione peroxidase 1): PMID 23500658, 21976268, 22542655, 21605493, 23470902, 23000243
- DECR1 (2,4-dienoyl-CoA reductase 1): PMID 20609064, 22271422, 22020118, 23201648, 23525487, 24747137
- ACKR5 (atypical chemokine receptor 5): PMID 22642811, 21502683, 22479908, 22479908, 22479908
- TP53 (tumor protein p53): PMID 22577492, 22863952, 23953854, 20399269, 24839208, 23758064
- NOS3 (nitric oxide synthase 3): PMID 22615594, 22405776, 24708995, 24792392, 22536982, 22449381
- MPO (myeloperoxidase): PMID 21846355, 20417245, 24819503, 24002897, 23855839, 21976268
- IL6 (interleukin 6): PMID 21907687, 22577492, 23116357, 23248291, 23248291, 22479908
- DIANPH: PMID 22879032, 23500658, 21528758, 23543654, 21086190, 21989075
- SLC7A1 (solute carrier family 7 member 1): PMID 22762285, 20417245, 23201077, 21466850, 22287321, 21605493
- CSF2RA (colony stimulating factor 2 receptor subunit alpha): PMID 20237585, 20153753, 23364440, 21410689, 21041233, 20304610
- CDT1 (chromatin licensing and DNA replication factor 1): PMID 21134443, 21134443, 22293693, 22293693, 20097209, 20097209
- ST3GAL4 (ST3 beta-galactoside alpha-2,3-sialyltransferase 4): PMID 22293693, 21878740, 20609064, 21144786, 21086190, 23525487
- MTR (5-methyltetrahydrofolate-homocysteine methyltransferase): PMID 21888767, 22508082, 22507752, 23553137, 22677204
- ATP8A2 (ATPase phospholipid transporting 8A2): PMID 21251007, 23667868, 22536982, 22271422, 23741493, 24164256
- INS (insulin): PMID 20212331, 21698161, 22326919, 20056078, 22745069, 22396448
- TNF (tumor necrosis factor): PMID 22145410, 22863952, 20056078, 22229510, 22229510, 24002897
- TAOK1 (TAO kinase 1): PMID 22699114, 22326919, 20206261, 21833550, 24204674, 22644855
- VEGFA (vascular endothelial growth factor A): PMID 24831697, 23908503, 24549786, 23855839, 23923607, 24554538
- DDR2 (discoidin domain receptor tyrosine kinase 2): PMID 21146962, 21528758, 22584260, 21041233, 24747137, 21185865
- ISYNA1 (inositol-3-phosphate synthase 1): PMID 19932725, 22173023, 20304986, 21712628, 21277116, 22285663
- CASP3 (caspase 3): PMID 20460580, 23953854, 21481476, 22553657, 23948305, 20116408
